Organism: Caenorhabditis elegans
Source: Alliance of Genome Resources disease annotations
Evidence codes: IEA electronic annotation

Associated genes (2):
- ceh-17 (Homeobox protein ceh-17): implicated via orthology, IEA based on PHOX2B (Hsa), Phox2b (Mmu); IEA based on PHOX2B (Hsa)
- ceh-63 (Homeobox protein ceh-63): implicated via orthology, IEA based on Tlx3 (Mmu)

Disease: congenital central hypoventilation syndrome
An autonomic nervous system disease characterized by reduced responsiveness of the respiratory center to carbon dioxide, diminished pupillary light responses, and other symptoms related to defects in the autonomic nervous system and that has material basis in most commonly heterozygous mutation in the PHOX2B gene on chromosome 4p13 and less frequently mutations in the RET, GDNF, EDN3, BDNF, or ASCL1 genes.
Identifier: DOID:0060731
Synonyms: CCHS; congenital central alveolar hypoventilation syndrome; congenital central hypoventilation; congenital failure of autonomic control; congenital Ondine curse; idiopathic congenital central alveolar hypoventilation
Parent terms: is a autosomal dominant disease; is a physical disorder; is a autonomic nervous system disease; is a syndrome; is a Hypoventilation; is a central sleep apnea
